oligodendrocyte development
Sus scrofa, Gene Ontology annotations

The process aimed at the progression of an oligodendrocyte over time, from initial commitment of the cell to a specific fate, to the fully functional differentiated cell. An oligodendrocyte is a type of glial cell involved in myelinating the axons in the central nervous system.

Identifier: GO:0014003
Synonyms: oligodendrocyte cell development
Parent terms: is a glial cell development; part of oligodendrocyte differentiation
Child terms with annotated genes: central nervous system myelination (11)
Aspect: biological process
Evidence codes: IEA electronic annotation; ISS sequence or structural similarity

Genes annotated directly (1):
- SOX10 (SRY-box transcription factor 10): involved in, IEA; ISS

Genes annotated directly: involved in, IEA (5):
- OLIG1 (oligodendrocyte transcription factor 1)
- EIF2B2 (eukaryotic translation initiation factor 2B subunit beta)
- TPPP (tubulin polymerization promoting protein)
- TGFB1 (transforming growth factor beta 1)
- EIF2B5 (eukaryotic translation initiation factor 2B subunit epsilon)

Further genes annotated to more specific terms (10):
A0A8W4FNH7, B4GALT5, B4GALT6, CLU, CNTN1, CNTNAP1, FA2H, GPM6B, MAG, TENM4
